Gene list: G-protein coupled amine receptor activity (GO:0008227)
Species: Drosophila melanogaster
Database: FlyEnrichr library GO Molecular Function 2018
Set type: genes annotated to a Gene Ontology molecular function

Genes (22):
Octbeta2R, mAChR-A, Octbeta1R, TyrRII, DopEcR, 5-HT2B, 5-HT7, Octbeta3R, CG12290, Octalpha2R, 5-HT1B, Dop1R2, 5-HT1A, Dop1R1, Oamb, Dop2R, Oct-TyrR, mAChR-C, TyrR, 5-HT2A, ETHR, mAChR-B
